Organism: Mus musculus
Source: Enrichr library Allen Brain Atlas
Set type: genes expressed above or below the brain average in a brain structure
Resource: http://www.brain-map.org/

Up-regulated or higher (301):
Glyat, Tspan14, Kcnj2, Slc25a37, Ppard, Foxi3, Fam110b, Vav3, Grid2ip, Lef1, Drd3, C2ORF88, Amotl1, Arhgap28, Atp10a, C1ORF174, Zfp385b, Mical2, Khdc4, Zfyve21, Ifnb1, SLC35E2B, Nkd1, Iyd, Mgat5,
Gjc1, Vsig8, St3gal4, Tgds, Cit, Retreg1, Dsg3, Th, Zscan21, Myh13, Tnnt1, Lamp2, L1cam, Tlcd4, Rasl11a, Slitrk6, Fzd6, Fhdc1, Ntng1, Inpp5a, Cntn4, Osbpl5, Apbb2, Mrgprd, Cbx8,
Ramp3, Tln2, Gpat2, Fah, Lrtm2, Syt9, Pde7b, Prkch, Ptpn7, Eml3, Vangl1, Prkcd, Shisal1, Ankrd34c, Ppp2r5d, Sh3d19, Flnb, Gabrd, Nhlh2, Mybph, Nudt1, Wnt3, Iah1, Col6a6, Kdm3b,
Iqce, Fancl, Tspan11, Arsj, Phactr4, Gabra4, Kat14, Adgrf5, Adamts15, Fes, Plcb4, Trpc3, SIAH1, Esyt2, Cnksr3, Zfp804a, Fn3k, Pdp1, Sik3, Mif4gd, Akr1e1, Nrip3, Cacng5, Uros, Samd5,
Hrh3, TP63, Zdhhc22, Akap10, Rit1, Chrna4, Fryl, Zdhhc11, Rab37, Plekha7, Zscan5b, Avpi1, Ttc19, Clvs1, Or4e2, Irf8, Tfdp2, Rhobtb3, Lrrtm1, Siglecl1, Trpm6, Senp8, Tfcp2l1, Tgfb1, Kcnc2,
Awat2, Tspan33, Adgra1, Arl5c, Mmp15, ZNF585A, Marco, Ptpn4, Syt6, Hycc2, Galnt17, Rbbp9, Paqr8, Ehbp1, Myo1b, Arl3, Ccdc136, Sdk2, Inpp4b, Cacna1c, Septin10, Nr2f1, Ddah1, Tpd52l1, Sema6a,
Trpm2, Fem1c, Setd7, Dnaaf19, Ift57, Far2, Aldh3b1, Ero1b, Ybey, Xylt2, Itgb1bp1, Irs2, Entrep1, Sh3kbp1, Mrps28, Grk5, Hesx1, Hexim1, B4galt5, Chrnb2, Rttn, Plekhg1, Ccm2, Ptpn3, Capn10,
Frmd4a, Fras1, Atxn7l2, Kcnq3, Depdc5, Adarb2, Creg1, Cbx4, Fabp1, Synj2, Leng1, Gtf2ird1, Meox2, Epn3, Angpt2, Slc29a1, Gdpd5, Ppp4r4, Extl3, Cftr, Tcf7l2, Gdf11, Bok, Fam163a, Zfat,
Rrad, Tekt5, Prss37, Shisa6, Clmn, Agfg1, Them5, Rora, Mphosph9, Ddhd1, Irag1, KIAA0355, Fign, Rgs16, Atrx, Rell1, Kcna4, Glipr2, Gss, Afap1, Adarb1, Oplah, Adrb1, Grm1, Tafa4,
Snapc5, Sptlc2, Tbc1d25, Atp11c, Abhd12b, Olr1, Phlpp1, Rorb, Shc3, Kitl, Ptar1, Fam20c, Prom2, Mefv, Nherf1, Secisbp2l, Oas2, Nfe2l3, Il1b, Zfp423, Hdac9, LHFP, Prox1, Tmem131, Spock3,
Mrpl51, Mst1, Tmem163, Ogfrl1, Scube2, Zmat4, Epo, Arid5a, Neil2, Loxl3, Pakap, Itgae, F2r, C9ORF142, Rreb1, Fgd3, Socs6, Phactr2, Chst8, Prss27, En1, Bphl, Fads6, Nrl, Rhou,
Gpr12, Eml1, Tent4b, AIM1, Crybb3, Prkd1, Cwh43, Pappa2, Trim39, Leng9, Ogg1, TAS2R13, Kcnj12, Cdyl, Adamts19, Gpr107, Opn3, Pusl1, Rgs8, Sash1, Gbe1, Acsl3, Tspan9, Anapc7, Arsa,
Rab4a

Down-regulated or lower (300):
Aarsd1, Abcb4, Abhd5, Acsm3, Adcyap1r1, Adora2b, Afdn, Alcam, Aldh4a1, Ano9, Ap1g2, Apoc2, Aqr, Arl4a, As3mt, Asl, Asphd2, Asxl3, Tat, Atic, Atp8a1, B3gnt2, Bcl10, Bcl2l10, Bcr,
Best2, Bik, Borcs5, Bpifa3, Brd8, Brms1, C12ORF43, C19ORF44, C1d, C1QTNF9B, C2ORF61, C8ORF34, Cabp7, Cacna1e, Cacybp, Cadps2, Casp8, Cblc, Ccdc15, Ccl22, Ccn4, Ccr8, Cdc7, Cdh9, Cdkl4,
Cdkn2c, Cdx2, Chl1, Chst15, Cldnd1, Cnr1, Cntf, Cntnap4, Cog5, Col19a1, Col6a1, Col9a2, Coq4, Cpne6, Crh, Cripto, Crispld1, Ctbp2, Ctdspl, Ctsk, Ctss, Cubn, Cxcl10, Cxcr1, CXORF66,
Dab1, Dlgap2, Doc2a, Dsc3, Eddm3b, Eif3k, Eif4enif1, Elk4, Ephx1, Erap1, Etfb, Exoc6, Faim, FAM90A1, Fbn1, Fbxl19, Fbxo10, Fgf15, Flrt3, Fosl2, Fundc1, Fuz, Fxyd6, G6pc1, Galnt2,
Garin5a, Gask1b, Gbp2, Gbp5, Gcat, Gcnt2, Gmip, Gmppa, Gmppb, Golph3l, Gpr171, Gpr26, Gpr85, Gprin1, Gse1, Gstm4, Gtf2a2, H13, Hao2, Hcn1, Hdac10, Hdac7, HIST2H3A, Hmgcs2, Hoxd8,
Hps1, Hps4, Hs6st2, Hunk, Hus1, Ido1, Ift46, Igfbp6, Il1rapl2, Il2rb, Impa2, Inhbc, Ints8, Iqsec3, Islr, Kansl1l, Kcnv2, KIAA1522, Kifc1, Klhdc8b, Lair1, Lama3, Layn, Ldoc1, Lman2l,
Lmna, Lmnb2, Lrrc55, Lsm2, Ltbp2, Lztfl1, Marchf4, Mboat7, Me2, Mest, Mlc1, Mmp17, Mob3b, Mpp4, Mpped2, Mrps18c, Ms4a3, Msgn1, Negr1, Neurl1a, Ngef, Nhs, Nmu, Nsmce1, Ntn3,
Nufip1, Nxn, Nynrin, OR2T8, Otog, Pabpc4, Pals1, Panx1, Parm1, Pcgf6, Pde3b, Pde4b, Peli3, Penk, Pex11b, Pex26, Pfkfb3, Pgc, Pgghg, Plcb3, Plk5, Ppil1, Ppp1r14d, Prdm14, Prmt2,
Prrx1, Prss12, Psd, Psmd12, Psme1, Ptch1, Ptpru, Rab3b, Rabl3, Radil, Rbbp8, Rc3h1, Rcl1, Reln, Rftn1, Rfx3, Rhoq, Rnf41, Rnps1, Rps10, Rps12, Rps17, Rps19, Rrm2b, Rspo3,
Rtp1, Ryr2, Samd4, Sardh, Scgb3a1, Sla, Sfrp1, Sgpp1, Sh3rf3, Slc26a8, Slc35e3, Slc39a6, Slc5a3, Slc5a7, Slc7a14, Slit2, Smagp, Smg5, Smurf2, Soat2, Acat2, Sp110, Ssbp2, Sspo, Stag1, Stk3,
Stom, Stx19, Svop, Syn3, Taf9b, Tagln2, Tbc1d1, Tbc1d8b, Tbl1x, Timd4, Tle1, Tle6, Tlr1, Tmco1, Tmem128, Tmem131l, Tmem185b, Tmem219, Tnfrsf13c, Topors, Tor1a, Tpbg, Tram1l1, Trdn, Trhde,
Trpc5, Trpc7, Tspyl5, Ube2g2, Ubl4a, Ubr1, Usp25, Vamp4, Vav2, Washc1, Wdhd1, Wfikkn1, Wwp2, Xbp1, Xtbd1, Zdbf2, Zfand2b, Zfp608, Zfp697, Zfp711, Zfp82, Zfyve26, Zmym4, ZNF483

Gene list: Ventral anterior-lateral complex of the thalamus
